Organism: Homo sapiens
Source: miEAA, miRBase Cluster precursor

microRNAs (2):
hsa-mir-4679-1, hsa-mir-4679-2

microRNA set: chr10 89063335 89063410
